NONHSAG044042
Homo sapiens, miEAA, NPInter mature

microRNAs (3):
- hsa-miR-155-3p
- hsa-miR-382-5p
- hsa-miR-520c-3p
